Organism: Mus musculus
Source: Alliance of Genome Resources disease annotations
Evidence codes: IEA electronic annotation

Associated genes (1):
- Uchl1 (ubiquitin carboxy-terminal hydrolase L1): implicated via orthology, IEA based on UCHL1 (Hsa)

Disease: hereditary spastic paraplegia 79A
A hereditary spastic paraplegia characterized by slowly progressive cerebellar or sensory ataxia and spasticity of the lower limbs that has material basis in heterozygous mutation in the UCHL1 gene on chromosome 4p13.
Identifier: DOID:0070455
Synonyms: autosomal dominant spastic paraplegia 79A; autosomal dominant spastic paraplegia 79A, with ataxia; SPG79A
Parent terms: is a autosomal dominant disease; is a hereditary spastic paraplegia
